BIOCARTA_RANKL_PATHWAY
Homo sapiens, MSigDB 2026.2.Hs, BioCarta pathways

Bone Remodelling. Bone density and structure is maintained through a balance of bone resorption by osteoclasts and bone deposition by osteoblasts. The combination of simultaneous resorption and deposition creates continual remodeling of bone while excess osteoclast activity leads to an imbalance and a loss of bone density, causing osteoporosis. RANK (receptor activator of NF-kB ligand) is a receptor in the TNF receptor gene family that is involved in osteoclast differentiation. RANK-ligand, also called osteoprotegerin-ligand, binds to RANK, induces receptor dimerization, and activates downstream signaling. Osteoprotegerin is a decoy receptor for RANK-ligand that suppresses osteoclast activity and bone remodeling, helping to maintain balanced bone remodeling. RANK-ligand and osteoprotegerin are produced by osteoblasts and some factors regulate osteoclast activity indirectly through their action on the expression of these factors by osteoblasts. Binding of RANK-ligand to RANK activates signaling through TRAF-6. TRAF-6 induces several downstream signaling events, including activation of NF-kB, c-Fos and the kinase JNK1. Jnk-1 activation contribute to fos activation by RANK-ligand and may be involved in the modulation of RANK-ligand by other factors such as estrogen. Mice lacking the c-Fos gene have overly dense bone and decreased bone resorption due to reduced osteoclast differentiation, indicating that c-Fos is an important mediator of osteoclast differentiation. One of the results of c-Fos induction is transcriptional activation of interferon-beta. Interferon-beta binds to its receptor on neighboring osteoclast precursor cells to block RANK-ligand signaling and down-regulate c-Fos expression, inhibiting further osteoclast differentiation. Mice lacking interferon-beta or the interferon-beta receptor lose bone due to uncontrolled osteoclast activity, demonstrating the importance of this mechanism in vivo. Interferon-beta signaling could be used as a mechanism to prevent osteoporosis and other conditions involving excessive osteoclast resorption of bone.

Members (14):
EIF2AK2, FOS, FOSL1, FOSL2, IFNAR1, IFNAR2, IFNB1, IRF9, MAPK8, NFKB1, RELA, TNFRSF11A, TNFSF11, TRAF6
